Organism: Drosophila melanogaster
Source: Alliance of Genome Resources disease annotations
Evidence codes: IEA electronic annotation

Associated genes (19):
- CG30491 (uncharacterized protein): implicated via orthology, IEA based on RDH12 (Hsa)
- CG30495 (uncharacterized protein): implicated via orthology, IEA based on RDH12 (Hsa)
- CG3842 (uncharacterized protein): implicated via orthology, IEA based on RDH12 (Hsa)
- esn (espinas): implicated via orthology, IEA based on PRICKLE3 (Hsa)
- Jheh1 (Juvenile hormone epoxide hydrolase 1): implicated via orthology, IEA based on EPHX1 (Hsa)
- Jheh2 (Juvenile hormone epoxide hydrolase 2): implicated via orthology, IEA based on EPHX1 (Hsa)
- Jheh3 (Juvenile hormone epoxide hydrolase 3): implicated via orthology, IEA based on EPHX1 (Hsa)
- mt:ATPase6 (mitochondrial ATPase subunit 6): implicated via orthology, IEA based on ATP6 (Sce), MT-ATP6 (Hsa); IEA based on MT-ATP6 (Hsa)
- mt:ND1 (mitochondrial NADH-ubiquinone oxidoreductase chain 1): implicated via orthology, IEA based on MT-ND1 (Hsa)
- mt:ND2 (mitochondrial NADH-ubiquinone oxidoreductase chain 2): implicated via orthology, IEA based on MT-ND2 (Hsa)
- mt:ND3 (mitochondrial NADH-ubiquinone oxidoreductase chain 3): implicated via orthology, IEA based on MT-ND3 (Hsa)
- mt:ND4 (mitochondrial NADH-ubiquinone oxidoreductase chain 4): implicated via orthology, IEA based on MT-ND4 (Hsa)
- mt:ND4L (mitochondrial NADH-ubiquinone oxidoreductase chain 4L): implicated via orthology, IEA based on MT-ND4L (Hsa)
- mt:ND5 (mitochondrial NADH-ubiquinone oxidoreductase chain 5): implicated via orthology, IEA based on MT-ND5 (Hsa)
- mt:ND6 (mitochondrial NADH-ubiquinone oxidoreductase chain 6): implicated via orthology, IEA based on mt-Nd6 (Mmu)
- p53 (p53): implicated via orthology, IEA based on TP53 (Hsa)
- Rdh1 (Retinol dehydrogenase 1): implicated via orthology, IEA based on RDH12 (Hsa)
- rho-7 (rhomboid-7): implicated via orthology, IEA based on PARL (Hsa)
- Sod2 (Superoxide dismutase 2 (Mn)): implicated via orthology, IEA based on SOD2 (Hsa)

Further genes annotated to more specific terms (1):
- CG16935 (uncharacterized protein)

Disease: Leber hereditary optic neuropathy
A maternally linked genetic disorder that presents in mid-life as acute or subacute central vision loss leading to central scotoma and blindness. The disease has been associated with missense mutations in the mtDNA, in genes for Complex I, III, and IV polypeptides, that can act autonomously or in association with each other to cause the disease. (from Online Mendelian Inheritance in Man, http://www.ncbi.nlm.nih.gov/Omim/, MIM#535000 (April 17, 2001))
Identifier: DOID:705
Synonyms: hereditary optic neuroretinopathy; Leber's Hereditary Optic Atrophy; Leber's Hereditary Optic Neuropathy; Leber's optic atrophy; Leber's optic neuropathy; Leber hereditary optic atrophy
Parent terms: is a mitochondrial metabolism disease; is a Hereditary Optic Atrophies
Child terms with annotated genes: Leber plus disease (3)
